mitochondrial coenzyme A transmembrane transport
Bos taurus, Gene Ontology annotations

The process in which coenzyme A is transported across a mitochondrial membrane, into or out of the mitochondrion.

Identifier: GO:1990559
Parent terms: is a coenzyme A transmembrane transport
Aspect: biological process
Evidence codes: IBA biological aspect of ancestor; IEA electronic annotation; ISS sequence or structural similarity

Genes annotated directly (2):
- SLC25A16 (solute carrier family 25 member 16): involved in, ISS; IBA
- SLC25A42 (solute carrier family 25 member 42): involved in, IEA
